Bone marrow or stem cell transplant
Homo sapiens, Enrichr library PheWeb 2019

Set type: genes mapped to variants associated with a trait
Resource: http://pheweb.sph.umich.edu/

Genes (13):
PARP12, ABCC4, TNS2, PTPRM, CUL7, LMCD1, CDKAL1, HTR7, PTK7, AC006455.1, STARD8, ARHGEF3, PPP2R5D
